Organism: Canis lupus familiaris
Source: Gene Ontology annotations
Aspect: biological process
Evidence codes: IEA electronic annotation

Genes annotated directly (2):
- SLC38A3 (solute carrier family 38 member 3): involved in, IEA
- SLC7A1 (solute carrier family 7 member 1): involved in, IEA

GO term: L-histidine import across plasma membrane
The directed movement of L-histidine from outside of a cell, across the plasma membrane and into the cytosol.
Identifier: GO:1903810
Synonyms: L-histidine import into cell
Parent terms: is a L-histidine transmembrane transport; is a amino acid import across plasma membrane
